mitotic cytokinetic process (GO:1902410)
Saccharomyces cerevisiae, YeastEnrichr library GO Biological Process 2018

Set type: genes annotated to a Gene Ontology biological process

Genes (11):
BNI4, CDC11, CHS1, CHS2, DBF20, HOF1, IQG1, MNN10, RGL1, SHS1, SPR28
